Organism: Xenopus tropicalis
Source: Gene Ontology annotations
Aspect: molecular function
Evidence codes: IBA biological aspect of ancestor; IEA electronic annotation

Genes annotated directly (2):
- XB990816 (provisional ortholog of glucosaminyl (N-acetyl) transferase 3, mucin type): enables, IEA
- gcnt1 (glucosaminyl (N-acetyl) transferase 1): enables, IBA

GO term: beta-1,3-galactosyl-O-glycosyl-glycoprotein beta-1,6-N-acetylglucosaminyltransferase activity
Catalysis of the reaction: UDP-N-acetyl-D-glucosamine + beta-D-galactosyl-(1->3)-N-acetyl-D-galactosaminyl-R = UDP + beta-D-galactosyl-(1->3)-[N-acetyl-beta-D-glucosaminyl-(1->6)]-N-acetyl-D-galactosaminyl-R. This reaction is the addition of N-acetyl-alpha-D-glucosamine to the core 1 structure of O-glycans forming core 2.
Identifier: GO:0003829
Parent terms: is a acetylglucosaminyltransferase activity; is a catalytic activity, acting on a glycoprotein
